Organism: Mus musculus
Source: Enrichr library TargetScan microRNA 2017
Set type: predicted targets of a microRNA
Resource: http://www.targetscan.org/

Genes (702):
Aass, Abhd12b, Abhd2, Acaca, Acer2, Ackr2, Actr1a, Actr3, Adamts15, Adamts2, Adat2, Adcy5, Adgrg5, Adgrl4, Aff4, Ager, Ago4, Agpat5, Akap11, Aldh1a3, Alyref, Ank, Ank3, Ankrd12, Anxa6,
Ap5m1, Aplnr, Arcn1, Arfgap2, Arhgap19, Arhgap20, Arhgef15, Arhgef16, Arhgef38, Arhgef7, Arhgef9, Arl5a, Armc5, Armc8, Arpp19, Arsk, Ascc3, Ascl1, Atg12, Atp11c, Atpsckmt, Atxn1, Atxn1l, AW554918, B3gnt5,
Bag4, Bcar3, Bcl2l2, Bclaf1, Bloc1s5, Bmpr2, Brwd3, Btf3l4, C12ORF66, C15ORF52, C17ORF47, C18ORF25, C1galt1c1, C1ORF162, C1ORF21, C22ORF23, C2ORF68, C2ORF69, C2ORF73, C2ORF88, C3ORF52, C5ORF24, C5ORF38, Cachd1, Cadm2,
Caprin2, Cast, Cat, Cav1, Cc2d1b, Ccdc152, Ccdc178, Ccdc3, Ccdc34, Ccdc43, Ccdc91, Ccdc93, Ccl11, Cd274, Cd28, Cd302, Cdc27, Cdk13, Cdkl2, Cdr2, Cdrt4, Cdv3, Cep170, Cep170b, Cep19,
Cep350, Cep68, Cers3, Cfap44, Chchd2, Chd6, Chmp5, Chrm2, Chrna10, Chst7, Cilk1, Clasp2, Clcn5, Cldn12, Cldn2, Cldnd1, Clec16a, Clstn1, Clybl, Cmya5, Cnot11, Cnst, Cntf, Coch, Cog5,
Cog6, Col25a1, Col6a3, Colgalt2, Comt, Cox11, Cpeb4, Creb1, Creb3l2, Crebl2, Crebrf, Crot, Cry1, Csgalnact1, Csnk1d, Ctdnep1, Cwc15, Cxcr5, Cyb5rl, Cygb, Cys1, Cytip, Cyyr1, D130043K22Rik, Dbt,
Dcaf12l1, Dcx, Ddhd1, Ddx20, Ddx3y, Dgkq, Dhcr24, Dhodh, Dido1, Dip2a, Dip2b, Diras2, Disc1, Dlat, Dlx1, Dnah14, Dnajb1, Dnajb7, Dnajc5, Dnajc8, Dock4, Drp2, Dpysl3, Drc8, Dsel,
Dtna, Dusp3, Dvl3, Eaf1, Ect2, Edem3, Elf1, Elfn2, Elk4, Eloc, Eml5, Endod1, Entr1, Eny2, Epb41l5, Epm2aip1, Eps8, Erbb4, Ercc6, Ereg, Esrrg, Etnppl, Exoc1, F11r, Fahd1,
Fam117b, Fam167a, Fam174b, Fam76b, Far1, Fat3, Fbxl20, Fbxo32, Fbxo33, Fbxo48, Fem1c, Fgf1, Fgf12, Fgf2, Fgl2, Fkbp1a, Flvcr1, Fmo1, Fnip2, Foxl1, Foxn3, Foxp2, Frrs1l, Fryl, Fut9,
Fyttd1, Fzd10, Fzd5, Fzd7, Gab1, Gabpa, Gatd3a, Gca, Gdap2, Gdnf, Gja5, Glb1l2, Gna13, Gnb1l, Gng4, Golga7, Gosr2, Gp1ba, Gpr156, Gpr61, Gprc5c, Grhl1, Grhl3, Gria2, Grik2,
Grip2, Grpel2, Gstcd, Gucd1, Gzf1, H2bc21, Hace1, Hcrtr2, Hdac3, Hdac4, Heca, Hecw1, Helz, Hexim1, Hhat, Hif3a, Hip1, Hivep2, HLA-DRA, Hnrnpdl, Cpd, Hoxd9, Htr2c, Htra3, Ids,
Ifnlr1, Igfals, Ikzf1, Ikzf2, Il17rd, Il2ra, Imp4, Ipcef1, Ipo8, Iqce, Iqgap2, Irf4, Itch, Itgav, Itgb3, Itgb8, Itih5, Jakmip3, Katnal1, Kbtbd8, Kcnip3, Kcnj10, Kcnma1, Kcnq3, Kdsr,
Kif1a, Kif3b, Klf12, Klf4, Klf6, Klhl26, Krcc1, Kremen2, Krit1, KRTAP2-2, Ksr2, Lactb2, Lad1, Lamc2, Lcor, Ldb3, Ldlrad3, Lenep, Lgsn, Lifr, Lim2, Lix1, Lpar5, Lpin3, Lpp,
Lratd2, Lrba, Lrp2bp, Lrrc4c, Lrrc55, Lrrc8c, Ly6d, Ly6g6c, LY75-CD302, Mab21l1, Macrod2, Magef1, Magi2, Magt1, Mamdc2, Map1b, Marchf5, Mast4, Mat2a, Mbnl2, Mcm10, Mdga2, Mecp2, Med13, Med14,
Med9, Met, Mib1, Miga1, Mipol1, Mllt11, Mmaa, Mme, Mrpl10, Mrpl40, Mrps14, Ms4a14, Msh6, Msl3, Mtx3, Mxd1, Mylk4, Myocd, Myom3, Naa25, Nabp1, Nacc2, Naip1, Nanp, Nap1l1,
Natd1, Nav3, Ncald, Ncoa2, Ncs1, Ndnf, Nek3, Neo1, Neto2, Nfam1, Nfasc, Nfia, Ngrn, Nhlh1, Nipa1, Nmbr, Npy5r, Nr2e3, Nrxn3, Nsd3, Nudt16, Nudt4, Nxpe3, Nxph1, Nxph2,
Nxt2, Oas2, Opa1, Ophn1, Osbpl8, Pah, Pappa, Paqr3, Pard3b, Parg, Pax5, Pcdh19, Pcdha1, Pcgf3, Pde11a, Pde4d, Pdlim5, Peli2, Perp, Pfkfb2, Pgap1, Pgr, Phactr2, Pheta1, Phex,
Pi15, Pik3c2a, Pip4k2c, Pip5k1b, Pirt, Pkd1l1, Pkia, Pkn2, Pkp4, Pla2g4d, Plcxd3, Pls1, Pm20d2, Pnkd, Pnma8a, Pnpla2, Podxl, Polr3a, Pou2af1, Pou4f2, Ppm1b, Ppm1h, Ppp1r15b, Ppp1r16b, Ppp1r8,
Ppp2r5c, Ppp4r3b, Ppp4r4, Ppp6r3, Ppt1, Prep, Prg4, Prima1, Prkaa2, Prkab2, Prlr, Prpf19, Prr16, Prr32, Psma5, Pstk, Ptar1, Ptchd4, Pter, Pth2r, Ptpn20, Ptpn21, Ptprb, Ptprc, Ptprd,
Qki, Rab11a, Rab11fip2, Rab31, Rab3gap2, Rab5b, Rap2c, Rasef, Rasgef1a, Rbms3, Rcc1, Rcn2, Rcor3, Rdh11, Reep3, Reg4, Rflnb, Rhbdd1, Rhoq, Rin3, Rlim, Rnd3, Rnf141, Rnf150, Rnf157,
Rnf213, Rnf39, Rp1l1, Rprd1a, Rprd1b, Rps27l, Rps6ka3, Rps6kb1, Rtbdn, Rtl5, Rufy2, Ryr3, S100a16, Sacs, Sc5d, Scn3a, Sec14l2, Sec22a, Sel1l, Sema3a, Sema3b, Sema4d, Sema5a, Serf2, Serp1,
Setbp1, Setd7, Sf3b3, Sftpb, Sgip1, Sgpp2, Sgsm1, Sh2d1b1, Sh3tc2, Shprh, Siah2, Sik3, Six4, Skp1, Slc16a10, Slc16a2, Slc17a1, Slc19a3, Slc23a1, Slc24a2, Slc25a35, Slc25a4, Slc2a13, Slc30a3, Slc30a4,
Slc30a7, Slc31a1, Slc35d1, Slc37a2, Slc44a5, Slc45a2, Slc4a7, Slc5a3, Slc7a6, Slc8b1, Slfn5, Slitrk4, Slu7, Smad9, Snapc4, Snph, Snrpd1, Snx13, Snx20, Snx21, Socs4, Sorl1, Sox12, Spata6, Spcs1,
Spopl, Spred1, Sptlc2, Srgap1, Srrm3, Srrm4, St8sia1, Stag2, Steap4, Stk17b, Stum, Stx16, Stx17, Sugp2, Synj2bp, Syp, Sytl5, Szt2, Tal1, Tango6, Tank, Taok1, Tasor2, Tatdn2, Tbc1d16,
Tbc1d30, Tbl1xr1, Tc2n, Tceal9, Tcf3, Tcn2, Tent5a, Tfap2e, Thumpd1, Thy1, Tigit, Timp3, Tlcd4, Tlcd5, Tlr4, Tmed10, Tmem127, Tmem131, Tmem135, Tmem141, Tmem158, Tmem220, Tmem243, Tmem263, Tmem37,
Tmem39a, Tmt1a, Tmtc1, Trappc10, Trim10, Trim24, Trim44, Trpc5, Trps1, Tshz2, Tsn, Ttc28, Ttn, Ttpa, Tusc3, TVP23C-CDRT4, Twf1, Txnrd3, Uba2, Ubap1, Ube2d4, Ube2i, Ube2n, Ubn2, Ubr1,
Ubtd2, Ufm1, Uhmk1, Ulk2, Upf3b, Uqcc3, Usp2, Usp25, Usp9x, Utp3, Vamp2, Vamp4, Vangl1, Vax1, Vbp1, Vgll3, Vps13d, Vsig10, Vsig4, Vwde, Wdcp, Wdfy2, Wdhd1, Wdr44, Wdr72,
Wfdc5, Xcl1, Xiap, Xpnpep3, Zbtb21, Zbtb37, Zbtb44, Zcchc14, Zdhhc5, Zfp202, Zfp322a, Zfp518b, Zfp622, Zfp641, Zfp655, Zfp672, Zfp82, Zkscan8, Zmat3, ZNF275, ZNF398, ZNF420, ZNF585A, ZNF585B, Zranb2,
Zswim6, Zxdc

Set: mmu-miR-5099
